Organism: Sus scrofa
Source: Gene Ontology annotations
Aspect: molecular function
Evidence codes: IBA biological aspect of ancestor; IEA electronic annotation; ISS sequence or structural similarity

Genes annotated directly (6):
- PIK3C2B: enables, IEA; IBA
- PIK3CB: enables, IBA
- PIK3CD: enables, IBA
- PIK3C2A: enables, IEA; IBA
- PIK3C2G: enables, IEA
- PIK3CG: enables, IEA; IBA; ISS

GO term: 1-phosphatidylinositol-4-phosphate 3-kinase activity
Catalysis of the reaction: a 1-phosphatidyl-1D-myo-inositol 4-phosphate + ATP = a 1-phosphatidyl-1D-myo-inositol 3,4-bisphosphate + ADP + H+.
Identifier: GO:0035005
Synonyms: phosphatidylinositol-4-phosphate 3-kinase activity
Parent terms: is a phosphatidylinositol kinase activity
